Organism: Homo sapiens
Source: Harmonizome dataset GeneSigDB Published Gene Signatures
Set type: PubMedID
Association: gene-PubMedID associations by PubMedID of publication reporting gene signature
Measurement: association by data aggregation

Genes (21):
- CDC25C (cell division cycle 25C)
- ACOT7 (acyl-CoA thioesterase 7)
- MRGBP (MRG domain binding protein)
- CDC42EP3 (CDC42 effector protein 3)
- CADPS2 (calcium dependent secretion activator 2)
- PLXNA3 (plexin A3)
- HP (haptoglobin)
- FLNB (filamin B)
- DDAH1 (dimethylarginine dimethylaminohydrolase 1)
- RARRES1 (retinoic acid receptor responder 1)
- TGFB1I1 (transforming growth factor beta 1 induced transcript 1)
- LOX (lysyl oxidase)
- ST6GAL1 (ST6 beta-galactoside alpha-2,6-sialyltransferase 1)
- VSIG10 (V-set and immunoglobulin domain containing 10)
- JPT1 (Jupiter microtubule associated homolog 1)
- FAM117A (family with sequence similarity 117 member A)
- CHI3L1 (chitinase 3 like 1)
- PSRC1 (proline and serine rich coiled-coil 1)
- CFI (complement factor I)
- DLGAP4 (DLG associated protein 4)
- CCND1 (cyclin D1)

Gene set: 16540645-SuppTable6a
Study: PMID:16540645
Link: http://genesigdb.org/genesigdb/signaturedetail.jsp?signatureId=16540645-SuppTable6a
